Organism: Homo sapiens
Source: Enrichr library lncHUB lncRNA Co-Expression
Set type: genes whose expression correlates most with the named gene across public RNA-seq samples
Resource: https://amp.pharm.mssm.edu/lnchub/

Genes (100):
- AAAS (aladin WD repeat nucleoporin)
- ABHD16B (abhydrolase domain containing 16B)
- ADAT3 (adenosine deaminase tRNA specific 3)
- ANKRD52 (ankyrin repeat domain 52)
- AP5S1 (adaptor related protein complex 5 subunit sigma 1)
- ATN1 (atrophin 1)
- ATP5F1B (ATP synthase F1 subunit beta)
- ATXN2L (ataxin 2 like)
- BTBD2 (BTB domain containing 2)
- CASTOR2 (cytosolic arginine sensor for mTORC1 subunit 2)
- CBY3 (chibby family member 3)
- CHERP (calcium homeostasis endoplasmic reticulum protein)
- CIC (capicua transcriptional repressor)
- CLPB (ClpB family mitochondrial disaggregase)
- CS (citrate synthase)
- CTU1 (cytosolic thiouridylase subunit 1)
- DHX30 (DExH-box helicase 30)
- EHMT2 (euchromatic histone lysine methyltransferase 2)
- ERF (ETS2 repressor factor)
- F8A2 (coagulation factor VIII associated 2)
- FAM171A2 (family with sequence similarity 171 member A2)
- FBRSL1 (fibrosin like 1)
- FBXL14 (F-box and leucine rich repeat protein 14)
- FBXL18 (F-box and leucine rich repeat protein 18)
- FBXO21 (F-box protein 21)
- FBXW8 (F-box and WD repeat domain containing 8)
- FGFRL1 (fibroblast growth factor receptor like 1)
- HCFC1 (host cell factor C1)
- HSF1 (heat shock transcription factor 1)
- INTS5 (integrator complex subunit 5)
- KATNB1 (katanin regulatory subunit B1)
- LIPT2 (lipoyl(octanoyl) transferase 2)
- LLPH (LLP homolog, long-term synaptic facilitation factor)
- LONP1 (lon peptidase 1, mitochondrial)
- MAMSTR (MEF2 activating motif and SAP domain containing transcriptional regulator)
- MAP1S (microtubule associated protein 1S)
- MDH2 (malate dehydrogenase 2)
- MED25 (mediator complex subunit 25)
- MEPCE (methylphosphate capping enzyme)
- MFSD11 (major facilitator superfamily domain containing 11)
- MIB2 (MIB E3 ubiquitin protein ligase 2)
- MLST8 (MTOR associated protein MLST8)
- MNT (MAX network transcriptional repressor)
- MROH8 (maestro heat like repeat family member 8)
- MRPL4 (mitochondrial ribosomal protein L4)
- NCOR2 (nuclear receptor corepressor 2)
- NDOR1 (NADPH dependent diflavin oxidoreductase 1)
- NELFA (negative elongation factor complex member A)
- OTUB1 (OTU deubiquitinase, ubiquitin aldehyde binding 1)
- PARS2 (prolyl-tRNA synthetase 2, mitochondrial)
- PCIF1 (phosphorylated CTD interacting factor 1)
- PCNX3 (pecanex 3)
- PIK3R2 (phosphoinositide-3-kinase regulatory subunit 2)
- POM121C (POM121 transmembrane nucleoporin C)
- PRR7 (proline rich 7, synaptic)
- PRRC2A (proline rich coiled-coil 2A)
- PTPN23 (protein tyrosine phosphatase non-receptor type 23)
- RAVER1 (ribonucleoprotein, PTB binding 1)
- RBM14 (RNA binding motif protein 14)
- REPIN1 (replication initiator 1)
- REXO1 (RNA exonuclease 1 homolog)
- RFX1 (regulatory factor X1)
- RITA1 (RBPJ interacting and tubulin associated 1)
- RNF44 (ring finger protein 44)
- RPAP1 (RNA polymerase II associated protein 1)
- SCAP (SREBF chaperone)
- SCRIB (scribble planar cell polarity protein)
- SETD1A (SET domain containing 1A, histone lysine methyltransferase)
- SETD1B (SET domain containing 1B, histone lysine methyltransferase)
- SIMC1 (SUMO interacting motifs containing 1)
- SLC29A2 (solute carrier family 29 member 2)
- SMARCD1 (SWI/SNF related BAF chromatin remodeling complex subunit D1)
- SOX12 (SRY-box transcription factor 12)
- TAS2R14 (taste 2 receptor member 14)
- TEX22 (testis expressed 22)
- TIGD5 (tigger transposable element derived 5)
- TMEM201 (transmembrane protein 201)
- TSSK6 (testis specific serine kinase 6)
- USP19 (ubiquitin specific peptidase 19)
- WDR24 (WD repeat domain 24)
- WIZ (WIZ zinc finger)
- WT1 (WT1 transcription factor)
- ZBTB12 (zinc finger and BTB domain containing 12)
- ZBTB45 (zinc finger and BTB domain containing 45)
- ZC3H3 (zinc finger CCCH-type containing 3)
- ZFP41 (ZFP41 zinc finger protein)
- ZFP64 (ZFP64 zinc finger protein)
- ZMYM3 (zinc finger MYM-type containing 3)
- ZNF142 (zinc finger protein 142)
- ZNF282 (zinc finger protein 282)
- ZNF414 (zinc finger protein 414)
- ZNF503 (zinc finger protein 503)
- ZNF574 (zinc finger protein 574)
- ZNF598 (zinc finger protein 598, E3 ubiquitin ligase)
- ZNF628 (zinc finger protein 628)
- ZNF771 (zinc finger protein 771)
- ZNF775 (zinc finger protein 775)
- ZNF777 (zinc finger protein 777)
- ZNF865 (zinc finger protein 865)
- ZSWIM1 (zinc finger SWIM-type containing 1)

Gene list: LLPH-DT
